Organism: Homo sapiens
Source: Enrichr library Rare Diseases AutoRIF ARCHS4 Predictions
Set type: genes associated with a disease
Resource: https://amp.pharm.mssm.edu/geneshot/

Genes (200):
ARL8A, RNASE1, EHD1, SEPTIN9, GPR84, ARHGEF10L, TAOK2, PLXND1, INSIG1, PPP1R12C, TTYH3, MSC, SOD2, CMTR1, NECTIN2, CCRL2, TNFAIP2, SMG5, SDF4, ATP13A3, GM2A, SBNO2, B4GALT5, ACOD1, ICAM1,
CD81, CD14, MGAT1, CLCN7, RALGDS, CCAR2, SCAF1, SEC61A1, TMEM127, DHX58, METRNL, MAPKAPK2, INTS1, AP1B1, SBF1, TNIP1, SIRPA, NFKB1, ZDHHC5, MYO9B, RAB7B, WDR81, TNS3, SH3PXD2B, CD40,
SPHK1, ZNF710, NDST1, SPTAN1, CH507-9B2.1, NFKBIE, ARHGAP31, ATXN7L3, UNC93B1, SKI, USF2, RAB5C, LRP1, GNB2, CD163, SLAMF7, RNF19B, GRAMD1A, PIP5K1C, CIC, TPCN1, IL27, EMILIN2, LILRB4, AKT1,
TRAF1, REXO1, FAM20C, PRRC2A, MAN2B1, ADORA2A, IGF2R, C1QA, NUCB1, PIM3, PIK3R5, SREBF2, CTSD, CHMP4B, TBC1D9B, RAB35, PSAP, GAK, SLC43A2, PHRF1, FOSL2, GRINA, MAFG, DOT1L, FURIN,
STAB1, FCGRT, PTPN1, NIPAL4, LAMP1, PI4K2A, RGL1, TFE3, NACC1, TICAM1, ABTB2, ZNF865, OGFR, PLAUR, DENND5A, PPP1R9B, IL1B, ABCD1, XAB2, GNS, PLD3, BCL3, PPARD, NOP9, PNPLA6,
INPPL1, GRN, ABR, HIRA, MMP14, CLPTM1, CEBPB, ZC3H7B, CD68, LHFPL2, RAPGEF1, PLEKHO2, NINJ1, NCOR2, SOCS3, GNAI2, ZC3H12A, CTSZ, PFKFB3, CLIP2, ATN1, EPOP, FBXL19, ISY1-RAB43, SRC,
ANAPC2, MMP19, TRIP10, SPSB1, UPF1, LGMN, GNB1, AMPD3, MINK1, SLC15A3, IER3, CTSB, ABCC1, ERF, TRAPPC10, SUPT6H, IL1RN, GAA, PLEKHM2, SIGLEC1, SZRD1, TMEM259, NFKB2, KDM5C, ARHGEF11,
LILRB2, SLC2A6, PILRA, USP12, DRAM1, HELZ2, ELL, VSIG4, VAC14, CYFIP1, TMEM63B, APH1A, CXCL3, ARHGEF2, C1QC, CDC42BPB, TNFRSF1B, TOM1, RELB, TLN1, HTT, CCR5, FMNL3, TRIM25, RPTOR

Gene set: Brain tumor adult
